# PMC4002434-pone.0095875.s014.xls-cmpExprsSC NOR 24-Down

Organism: Homo sapiens
Source: Enrichr library Rummagene signatures
Set type: gene sets mined from supplementary tables of open-access papers
Resource: https://rummagene.com/

Labelled down (1717):
PTPRR, NHLRC1, RMND1, AKR1E2, ITGB1BP1, SLITRK1, USP5, SCAI, LGI2, LCLAT1, TMEM177, PREPL, NEFH, KCNIP3, MEF2A, RWDD2A, ZDHHC23, IMMT, ARPP21, SLC45A1, FXYD6, COPS4, PRKAR1B, RNASEH2B, XK,
HPRT1, HLA-DRB1, OXR1, IER2, CIAPIN1, KIF9, TTC9C, DLGAP2, CDH22, NRXN3, TOR1A, ATP6V1B2, OSCP1, PIM2, DUSP5, ST6GALNAC5, SEZ6L2, SF3B5, THOC3, NECTIN1, CHST2, PCYOX1L, RTN4, BABAM2, UBE2QL1,
ST8SIA4, FXYD6P3, PPP3CB, TUBA4A, ACOT7, SLC22A17, WNT2, UAP1, OCA2, MAGED1, ITFG1, DPY19L1, CLSTN3, PARVB, DRD5, TMEM121B, CDK5, FAM81A, SLC39A3, LYNX1-SLURP2, CITED2, H2AC25, PRKCE, GLRX3, QSOX1,
CACNA2D2, DOC2A, TOLLIP, CACNA1G, GPD1, CHRFAM7A, NICN1, SEC23A, PRPS1, HENMT1, IGFBP3, ITPR1, SLC25A44, TGFBI, NUDT4, DMKN, MAP10, MAP2K1, C1QTNF4, GRIA1, GRM8, ALDH1A2, SLC25A40, GSTO1, MYL9,
SLITRK5, DSTN, CSF2RA, TM6SF1, ADD2, SMPD3, CHRNB2, GLMN, VAT1L, GABRA4, RDH14, SULT4A1, TMEM63B, CDK17, LDAF1, HHIP, DCLK1, P2RY13, ATP2B3, TBR1, OSTF1, TMEM169, PDCD2L, EIPR1, LMO4,
MRPL37, RASGRF2, AKR1C2, AMIGO1, LRRTM1, HECW1, SYNPR, BSCL2, NECAB1, DCAF6, LPCAT2, TTC9B, CYB5R5, CDHR1, TBC1D25, POP7, ATP6V1C1, MCHR1, CLEC14A, RPGRIP1L, DPP6, GNG2, GABRB2, MYH11, PIGT,
HTR2A, PILRB, DHCR24, NOMO2, DCTN1, JPT1, MKRN1, TENM4, KCNJ4, OTOGL, CD47, MRAP2, ANXA11, FRMPD4, GALNT9, SLC25A16, PGK1, TTC9, SNRPB, KCNB1, STXBP5, RND1, GPR3, POPDC3, RNF112,
ATP6V1G2, DIRAS2, FARSA, OTUB1, GLCE, ARHGAP44, NCDN, SELPLG, DMXL2, NMNAT2, CAMK2B, DYNC1LI1, TUBGCP5, TRIM32, CD200, PPIP5K1, F12, PPP3R1, RRP1, LDB2, ATP2B2, NAF1, KCTD8, OPN3, UBE2E2,
OGN, CSRNP2, EGR4, PTGIS, SH2D5, SNX10, NLK, YWHAH, SLC39A10, GPR85, PIP4K2C, RARB, PCMT1, ZNF184, WNT10B, ITPA, SPON2, STOML1, SUSD1, KIFAP3, ARMC9, CYP2E1, HCST, NUDT11, AKR1C3,
IARS1, MARS2, MAN1A1, COQ2, TBCC, REPS2, UQCC1, SLC25A11, MAPRE3, HS6ST3, SORCS1, ATP6V1E1, CLSTN1, E2F1, P2RX5, PYCARD, ADGRG6, WSCD2, MYO15A, OCRL, GFPT1, LRRC4, FOXC1, SYT11, NCOA7,
YIPF5, ATP6V0D1, ADAMTS8, SYT4, ATG16L1, CRHR1, RASSF5, HAPLN4, PDK1, KCND2, RTBDN, SLC17A6, INHBA, HLA-DMB, RFC5, YPEL4, GRIA3, CNTN3, ARHGEF2, AP2M1, DNAJB5, KYAT3, BFSP1, ARPC5, FSCN1,
PRKACB, LGMN, TUSC3, NIPSNAP1, ABCG4, ATP6V1A, TIMM17A, PRRT3, STAMBPL1, MAPK9, EAF1, SFRP2, TAFA1, CCNB1, MPP1, ARL15, TAGLN, TWF2, MECOM, UQCRFS1, HUNK, GGT7, NANS, CALM3, UBE2V2,
DUSP1, OCIAD2, RFPL3, SPCS3, SEMA4F, LRRC55, CCNH, ATP1B1, FOLR3, MRPS12, NAP1L2, ACSL4, ATP8B1, SASH3, PNMT, RCAN2, PIH1D1, ACE, CBLN4, WDR47, LINGO1, KIAA1549, PCP4, SLC25A26, RNF11,
NRGN, LRATD1, EPHX4, UQCRFS1P1, REEP5, ANKRD46, TMEM121, MTCH1, SLC6A15, CASD1, CYRIA, HCCS, TRAPPC6B, GRIN1, AACS, ENSA, ELOVL4, GREM2, RNLS, SAE1, NCEH1, SULT1A3, ATP1B3, CABYR, GALK1,
MAGEH1, TTC19, DOP1B, GDA, KIF3C, CUTC, KCNK2, ATP8A2, YWHAB, PNMA1, RFPL2, SEC16B, JPH1, SNAP25, BET1, ACP2, PTGES, CLTC, WDR7, MKRN4P, SYN2, FGF18, NTN4, RGS1, ZNF365,
TMEM109, SH3BP1, SCN1B, SCN8A, SLC8A2, NTNG1, PAK1, ATP6V1H, CGREF1, STXBP5L, MTMR7, FAM163A, PCSK1, IER5, SIDT1, TMEM160, TSPYL4, PABPC1L2B, RNF14, PICK1, PGAM4, PDE1A, AKAP5, RFK, IL34,
CACNG2, NDUFAF4, PAK5, NUDT2, TRIM36, SCRT2, VPS26B, TSPYL6, FSTL5, CRABP1, SPCS1, ETS2, GPI, SLC35F3, AKR1B1, CFAP52, CELSR2, NRN1, CA10, SLC12A5, CDH13, IQCC, VILL, GBE1, RABIF,
CD74, IGSF3, RNF8, APLP1, CCNE1, VSTM2L, LGI3, SNAP91, CPXM2, TMEFF1, SVOP, PGM5, TMEM62, CLVS1, GPR158, CEP72, FOLR2, SOSTDC1, TRIM17, VPS33A, SRD5A1, NPTN, PSEN2, MRM3, EXTL1,
CDH8, LDB3, MSANTD3-TMEFF1, NETO2, UCHL1, CALHM2, RHBDD2, MRPS27, HOMER2, CD101, SLC36A1, PDIA5, BICDL1, RSPO2, SNX17, LRTM2, TMEM65, PSMG1, LBH, ACTA2, BEX1, C2CD2L, MARCHF4, TMEM70, FAM3C,
CYP26B1, GPR88, SLC30A9, SLC33A2, GLB1L3, KCNK4, SAMD12, DCTN2, ASH2L, TCEAL7, MDH1B, GRIA2, ARL10, C1GALT1C1, AP1S1, WDR25, PSMD8, GLT1D1, PAFAH1B1, KCNK1, MB21D2, RAB39B, ZNF831, LARGE1, EHD3,
SCPEP1, YWHAZ, NME1, SEC61A2, TM9SF2, GOT1, GLS, ZFYVE27, GLIPR1, TPM1, TMEM74, ENPP6, RALYL, PRMT8, ABCC12, CYB561, PTPRN, BCKDK, RASGRP2, GOT2, PENK, KHK, PTGER3, SLC1A1, KHDRBS2,
CAMKK2, SLC4A10, LAMB1, MAL2, EMB, OLA1, VIT, HIPK4, TPRG1L, PTDSS1, ZNHIT2, TESPA1, BBS7, ATP6V0A1, RNF128, SEC24D, NKAIN2, NPTX2, ATP6V0B, CFAP74, B3GALT4, PRAG1, SDHAF1, CYBA, IL18,
KANK4, SEMA3E, CAMK1G, BRF2, TPI1, ENTPD3, SCN3B, SPA17, OLFML3, SKIC8, CSF1R, CDH12, ELL3, SLIT1, GGCT, ARHGDIG, NOMO3, CCDC86, NDUFAB1, CHL1, MTMR6, INO80C, ADCY1, RAB15, BEND5,
ENC1, RUSC1, EBP, OTUB2, DPF1, MAP3K12, AFG3L2, LARP6, CYP46A1, EPB41L3, STMN1, TTC39A, APP, PRPF19, KLHL12, CACNA1C, FKBPL, CANT1, ATP6V0E2, MLLT11, CAB39, PCOLCE, ZNF689, OXCT1, GFRA2,
ADAMTS19, RAB35, LRPAP1, OSBPL3, SLC16A14, ADAM11, HLF, LCP2, ACTR10, OTULINL, NDFIP2, RPS6KL1, RIPPLY2, PPME1, SYNGR1, UBASH3B, SYT1, KLC2, FBLN5, SYT12, MNMIP1, AAGAB, UNC5A, NLE1, SLC7A4,
RNF41, RETREG2, MRPL2, XTBD1, SRD5A3, FRY, TMEM151A, C1QL3, INPP5J, SLC1A6, NCALD, MPP7, UCK2, OPRK1, SLC38A1, IL12RB2, RAN, IGFBP2, ICAM5, PARS2, TMEM59L, ADAM23, LRRC8B, MSC, TMEM130,
DTD1, LPAR6, MTMR12, CLSTN2, SMYD3, MAD2L1BP, EBNA1BP2, FCGBP, THY1, GRM2, ICA1, CPNE7, CPNE6, GULP1, ABHD12B, ZBTB22, APBB1, MOAP1, RXFP1, ELAVL2, BORCS5, HAPLN1, ERLEC1, VRK1, EIF4A2,
PIN1, NAPB, LRFN3, NDUFV2, ACHE, OCIAD1, GIMAP8, ZC3H10, DLG3, ACTR1B, PPL, SORBS2, GABRA3, CSMD1, SPRYD3, PPP4R4, KCNAB1, NIBAN1, RGS2, FAIM2, MPEG1, TMEM63C, CHGA, ABHD16A, ZNF329,
CEBPA, PPP1R2B, MRPS30, SNURF, KALRN, DIXDC1, HAGH, STK39, PJA2, B3GNT4, CKMT1A, PGAP1, PPEF1, SULT1A2, OLFM3, KIAA0513, PKM, HERPUD1, TC2N, SARS2, VKORC1L1, PANK4, RANGAP1, PNMA8A, SMYD2,
CASQ1, TRUB1, COPS7A, RNF26, BAIAP3, ATP6V1D, UBR3, CX3CL1, PGRMC1, COL26A1, RAB11FIP5, RERGL, PLBD2, RPRML, NR4A3, PGAM1, PLPPR5, ATP6AP2, TPX2, HPS6, MCTP1, SEZ6, SSTR2, B3GNT2, LINC02210-CRHR1,
ATP8A1, CHMP7, HK1, CCT5, CHRNA7, RGS4, LMCD1, ZNF385B, RAPGEF5, ZCCHC12, GPR63, PGAM5, MCAM, CHN2, SH3GL2, EIF6, FEN1, CNST, MOSPD1, CHCHD6, HS3ST5, TMEM17, HTR2C, SIGLEC16, CADPS,
CCT7, TMEFF2, BEX2, TAGLN3, GABARAPL1, MORF4L2, MAP2K5, DOCK3, WDR86, DGAT2, CNTN4, TET3, BCL11A, NNAT, RAE1, NTMT1, PNMA2, TMEM38A, FAM131A, RFTN1, VSNL1, CBLN2, RBM3, CAVIN3, PSMA1,
RDH12, RIIAD1, ATP1A3, CHSY3, TPBG, LDOC1, NR4A2, MTUS2, VCPKMT, TAC1, ATF3, ZNF48, PRSS12, PLCXD3, HLA-DRB4, PEBP4, SMAP2, REEP1, CREG2, DAW1, CACNA2D3, DCDC2, ACTC1, TMEM86A, SST,
MET, HMGCR, SLC30A3, MICAL2, GRM7, HYKK, GALNT14, CDK5R1, B3GALT2, BASP1, SNCA, TARBP1, POLR3K, ADCYAP1, SCN4B, CBLN1, SLC25A27, STXBP1, ROBO2, PPP3CA, SLC6A7, DGKB, OLR1, PNOC, AASDHPPT,
SYT7, ATP5F1A, GDAP1L1, DEGS1, COMTD1, PJA1, TKFC, RBM24, FBXO40, FAM234B, SEC14L5, RBM20, RRAGA, NUDT14, NINJ2, SQLE, CNTNAP2, SUSD4, FLT3, SYNPO2, MAPK13, ZNF488, PLEK, TREM2, FAHD2B,
SLC4A8, CD53, CDH18, CDT1, PFN2, RAB40C, ATP6V0C, CAMKV, CYBB, CMAS, ARF5, CLCN4, GFUS, PIGB, CACNA1B, PNMA8B, OSBPL10, BBS12, PCP4L1, PCDH1, ZCCHC18, NUDT18, RAB9B, CPLX1, KCNA1,
GABRB3, GINS3, SLC32A1, PIP4P1, MECR, TOMM20, MEF2D, CACNA1E, BZW2, MFSD6, GABBR2, LRRTM4, RPL39L, ARHGEF9, PPM1E, CHRM1, NDST3, PLD3, SLA, EHF, RAP1GDS1, OAZ3, PNCK, NKRF, CMC1,
CCKBR, DHRS11, FGF9, CHAF1B, SIGLEC10, ANKMY2, RELN, RBP4, NSF, SUCLA2, KCNS1, FOSB, DAPK3, AGMAT, SLC9A6, MCOLN1, FAHD2A, B4GALNT1, NDRG3, SLC25A4, TIPRL, ADARB1, B9D2, DNM3, PPM1H,
TUBA1A, CAP2, COQ3, HLA-DRB5, RAMP3, SUMO3, CXADR, AMPH, NDUFA10, RSAD2, SLC67A1, CDC6, RAD1, SLC7A14, TMEM14A, DUSP12, GEMIN7, NXPH3, PRKCD, FREM1, RIMBP2, ZFP69, FMOD, SLC60A1, ALDOA,
SOCS2, WDR18, CNTNAP1, RAD18, SYNDIG1, NPTX1, GRIN3A, RHOBTB1, FBXO9, RASL11B, RFPL4AL1, RBFOX1, CISD1, GCNT1, GABRG2, SLC25A3, CHST15, USP43, ADAMTS3, PLN, RAB6B, ETV5, RFPL4A, CRTAC1, TMEM163,
KCNJ11, WARS1, DCK, CHML, LRFN2, RFC2, CNN1, TOMM70, SLC6A17, HACD1, SLC29A1, PTGS2, KCNK10, MAP6D1, SLC25A32, VMP1, TM2D3, FLRT3, APBA2, TUBA1B, KCNA3, SEH1L, IPCEF1, BDNF, SLC2A6,
RGS7BP, MZT1, PIGL, RIMKLA, DUSP2, FOCAD, GLS2, VSIG4, TBC1D9, ASL, SLC25A12, KCNIP4, SCN2B, SYN3, PRDM8, CTXN3, NDRG4, RASGRP1, KCNQ5, PLCL2, CD99L2, SLC2A13, KCNH1, TRIM37, SYNJ1,
LAPTM5, CDK20, WNT10A, DLK2, EIF2B3, TESC, CCDC73, MTMR4, DYNLT3, CORO1A, FUCA1, RHEBL1, NUP85, OXSM, PPP1R14C, GSS, ZNF593, SIK1, EGR1, RTN1, KCNC1, PFKP, PCDH20, RGS6, RTN4R,
ZWILCH, PRSS23, MAP2K4, TCEANC, DLGAP1, NPY, SPATA2L, OLFM1, GABRA1, NUDT15, FABP3, CMKLR1, EEF1A2, KCNF1, GRM1, JUNB, HTR5A, GRIN2A, CRYM, FBXO32, SYP, SUB1, LANCL1, HSPA8, LPGAT1,
TADA1, STRCP1, COL5A2, ZFP64, TIAM2, SERPINF1, KCNB2, CRIP1, CCNC, RAP1GAP2, NETO1, PTPN5, PRKN, PRKAG2, NPTXR, TRAM1L1, MAP2K6, ASB2, SSTR1, UBL7, BMAL2, RNF19B, PDP1, RTN3, GCNT4,
GALNT17, LRFN5, AHRR, MLYCD, KCNC2, STX1A, FGF14, AIF1, GDPD5, AP2S1, ME3, INPP5F, EPHA4, EID2, HS3ST2, HMOX2, AKR1C1, KNCN, MYLK4, FBLN7, GMPPB, ACOX3, ELMOD1, KLHDC3, UBE2O,
PANK1, CNR1, CCK, RABGGTA, CNIH3, DNAJC6, C3AR1, DHPS, MADD, KCNJ3, MYADML2, SYT6, ACOT8, PI4KA, GALNT18, DPP10, LRRTM3, ACAD9, MCEE, NOXA1, ATRNL1, MKX, ACTR3B, JAKMIP1, TRHDE,
TMEM196, DIRAS1, MANSC1, PCDH19, SLC24A2, RSPH4A, DRP2, ADCY7, KIF12, CENPP, LDHA, EEF1E1, MTHFD1L, HINT1, ENO2, OSTM1, RAPH1, MRPL45, PDK3, PLPPR4, PITHD1, CORT, SNU13, COG8, SKAP2,
NAA30, GRM5, NAPG, NELL1, VWCE, PTER, SELENOI, PARM1, PGM2L1, NEUROD6, SLC35A2, PTPRT, TRIM3, TNFRSF21, MAGEE1, HMGCS1, OGDHL, COPS3, ACVR1C, PAH, ECT2, NUAK1, NUDCD3, AHNAK2, VPS35,
VDAC1, AMIGO2, SPRN, ACLY, LPCAT4, GPR34, NDEL1, ANKRD33B, NAP1L5, FIGNL2, RAP1GAP, LYNX1, THOC6, TRPC6, ENPP5, PTPRK, MCAT, ALAS1, SERPINI1, PSPC1, AMDHD2, INA, FSTL4, ADRA1D, CD83,
FBXL2, GSK3B, MLIP, GABRA5, AKR1A1, TMEM35A, ATL1, HDAC9, RIMS3, CHPF2, SYT5, FBXO31, PRDM10, GNPDA1, CADM3, PRR16, ATP5F1B, MYADM, STK32C, HLA-DRA, PLCH1, FCRLB, RFC3, ATXN10, MATCAP2,
PTGES3L-AARSD1, FAM174B, GAS2, VAMP1, VIPR1, NTN5, ZNF25, STAR, GNG3, SEMA3C, CERS6, VPS50, ANKMY1, DUSP14, LYSMD2, MARK1, CCNA1, OLFML2B, F13A1, PSMB5, LTC4S, BSN, AOC3, NBEA, STMN2,
EFR3A, RELL2, AK5, EDN3, KLHDC1, AP3B2, PLK2, CAMK2D, MRTFB, ARHGEF3, EGR3, CDK5R2, ANO3, PDE2A, SLIT3, WRAP53, RTN4RL1, PTPN3, AGBL4, SYT13, GLRX2, RPH3A, BEND4, NWD2, FAM135B,
SYN1, CCNDBP1, HCN1, NPM3, STIMATE, PRKACA, STAT4, NR4A1, ISCA1, SETD4, RCN2, SLC2A14, PLEKHB2, SLIT2, RDH13, CDK5RAP1, SCN1A, NDFIP1, PPP5C, ADO, SCOC, TSPAN13, KLC1, COQ8A, COL24A1,
TACR1, CYRIB, TUBA8, AARSD1, PHYHIP, PRKCI, FHL2, VSTM2A, WASF1, HRH2, NDUFC2, SRPRA, KCNJ18, PEX11B, EPHA7, SPEF1, B9D1, PGBD5, UBQLN1, FTO, PPP1R2P1, RASAL1, ZNF454, OXCT2, NIP7,
MBOAT7, NGEF, GPRASP2, LMTK2, YARS1, KIF17, LZTFL1, SH3BGRL2, NDUFC2-KCTD14, LRRN2, TUBB, CPNE4, JAZF1, PRICKLE1, HSPA12A, OPCML, RASGEF1B, ACTN2, CRHBP, PPP1R2, AVL9, FDPS, DRD1, VGF, ARHGAP36,
PSMD13, NIT2, PRKAR2B, KLF10, SULT1A1, ABLIM2, AP2B1, TSPAN2, LRRC7, PTGS1, TVP23A, LRRK1, RAB3C, SLC2A3, IMPA1, SLC7A8, FBXO34, EPHA10, PTGES2, FANCF, GNAI1, PPP1CA, RRP9, SLC17A9, ASNS,
MFAP4, ZMAT4, SPHKAP, TMEM132D, RPS6KA1, ALKBH6, RFPL1, EXOC8, DUSP6, CLEC2L, RAB3A, PSMC6, AGK, MOGS, SLC25A17, STARD5, SLC25A14, ECM1, CHGB, NRBF2, MEF2C, SLC27A4, GAD1, NRIP3, PSMA6,
TAFA2, THOC5, EIF4E1B, DCTN3, PITPNB, SLCO2A1, SYT2, PTPRO, SEMA7A, DNM1, EXOC6, GNA15, CPNE9, OAS1, BCAS3, TRIM54, COX5A, UTP18, FAM171A2, SATB2, FNDC9, KCNJ12, GLRB, PCSK2, PTPRN2,
FIG4, SULF1, EPHA3, CAMKK1, SLC71A1, TMED3, RASGRF1, TRPM2, IGFBP6, NDN, TNFSF10, INSIG1, PNMA3, ATP1A1, NEGR1, FOS, DPH1, UBL4A, NEFL, CFL1, KCNG3, CNTN6, CD24, HMGCLL1, SPTSSB,
ANXA6, CA4, RET, EID2B, RNF145, SLC41A2, SERAC1, EPHB6, AP2A2, JMJD4, SCG2, ULK4, GUCY1B1, PRPH2, TYW2, KCNT1, OCEL1, TMTC1, ATP2B1, SCG5, SLC27A2, HPCA, INPP4A, CPNE5, NUDT10,
MDH2, CORO2A, ARMCX5-GPRASP2, SNX25, MTX2, MDH1, ATP9A, UNC5D, CACNB1, RGMB, KRT17, ORC5, CLP1, PRKCG, DLL4, ACTN1, YWHAG, LRRC40, ITGA3, CALY, UNC13A, SIGLEC11, EFNB3, MASTL, FAM131B,
TRAPPC4, SCAMP1, CADPS2, DNAJA3, NECAP1, FARSB, GABARAPL3, RAB37, NACAD, TUBB2A, ZNF235, STMN4, ADAM19, NTSR1, SLC17A7, FLT4, NOMO1, PRPS2, MIGA1, SNRPN, DNM1L, RGS7, HS6ST2, QPCT, VAX1,
ENTPD6, BMPER, GPAA1, TAMALIN, ADAMTS5, SLC10A4, NKAIN1, FRAS1, ADORA3, MYO5B, NAPA, DUSP3, HSPB3, GPR22, DNAJC5G, STRC, G3BP2, ACTL6B, L1CAM, RAB12, PWWP3B, HLA-DRB3, GLRA3, TUBB3, HBQ1,
AMER3, CHN1, RAB33A, NDUFS2, SCAMP5, EFNA3, SEC22A, CYTH4, SPINT2, UBE2T, FBXW9, GPR12, VWC2, BTBD10, FGF13, KRT222, P2RY12, ARPC5L, MPPED1, SLC9A1, NRG1, PSMG3, NRBP1, GAS7, SGPP1,
EPDR1, ACAT2, PELI3, ARHGAP20, NSG2, MICU3, WDR46, AKAP11, BCAS2, STK16, CDH9, TSNAX, MAGIX, MEX3B, BECN1, KLK5, CDK14, PCDHAC2, SLN, PAM, KCNV1, TUBG1, PDE1B, PCDH8, ARG2,
ATP5MC3, MAP1LC3A, TASP1, LNX1, CYP4X1, MAGEL2, DGKI, GMPR2, HEATR5B, METTL13, VAMP2, ANKRD34C, NDUFA9, TSPYL1, NELL2, RASL11A, PRRT1, PLK3, CALB1, PREP, EPHA5, CKMT1B, MAEA, ARL4D, RNF187,
C1D, CACNG3, ATP6AP1, ST8SIA3, SERINC3, DISP2, MGP, ARC, FIBP, SV2B, DYNC1I1, NSG1, ARL6, PPP2R5D, HOMER1, EEIG2, MRPL36, AFF2, ADCK2, SYNGR3, SERTAD4, NDC1, ISLR, STRIP1, AKR1C4,
AUH, ATRN, TMEM64, MBLAC1, C3, B4GALT6, GABRD, COXFA4, CCN2, NDUFV1, LRP11, SULT1A4, SGPP2, ADSS2, FAM174A, OPRL1, NDUFB6

Study: PMC4002434
